microRNA set: TRMU
Species: Homo sapiens
Database: miEAA, miRTarBase mature

microRNAs (40):
hsa-miR-3175 hsa-miR-4728-5p hsa-miR-6773-5p hsa-miR-4779 hsa-miR-149-3p hsa-miR-3689a-3p hsa-miR-491-5p hsa-miR-7106-5p hsa-miR-6715b-5p hsa-miR-6883-5p hsa-miR-939-5p hsa-miR-296-5p hsa-miR-6825-5p hsa-miR-4269 hsa-miR-1343-5p hsa-miR-5194 hsa-miR-3189-5p hsa-miR-4520-3p hsa-miR-6779-5p hsa-miR-6724-5p hsa-miR-7157-5p hsa-miR-874-5p hsa-miR-6871-5p hsa-miR-4534 hsa-miR-1914-3p
hsa-miR-3689c hsa-miR-4310 hsa-miR-3689b-3p hsa-miR-6763-5p hsa-miR-3150a-3p hsa-miR-6780a-5p hsa-miR-30b-3p hsa-miR-194-3p hsa-miR-2392 hsa-miR-1273h-5p hsa-miR-765 hsa-miR-6738-5p hsa-miR-6799-5p hsa-miR-6768-5p hsa-miR-6785-5p
